Gene list: Horsepox virus HSPV153 (Poxvirus A32 protein)
Species: Homo sapiens
Database: Enrichr library Virus-Host PPI P-HIPSTer 2020
Set type: human proteins that interact, or are predicted to interact, with a virus or viral protein
Resource: http://phipster.org/

Genes (50):
ATAD1, TRIP13, PSMC5, BRCA1, FN1, ATAD3A, ATM, FIGNL2, RAD23B, NFKBIA, YWHAZ, SFN, SUMO1, FIGNL1, YWHAH, KATNAL2, VCP, YWHAE, SRC, ELAVL1, GRB2, KATNA1, TK1, YWHAB, TAP2,
YWHAG, SQSTM1, PSMD4, EZR, NSF, STAT3, UBC, KATNAL1, ATAD3C, SUMO2, SPG7, UBD, PSMC2, AFG2A, MSN, PSMC1, STAT1, YWHAQ, RUVBL2, RUVBL1, PAICS, PEX1, PSMC3, NVL, PSMC4
